Gene list: zinc ion homeostasis
Species: Homo sapiens
Database: Harmonizome dataset GO Biological Process Annotations 2015
Description: Any process involved in the maintenance of an internal steady state of zinc ions within an organism or cell. (Gene Ontology, GO_0055069)
Link: http://amigo.geneontology.org/amigo/term/GO:0055069
Set type: biological process

Genes (14):
ATP7B, LCK, MT1X, MT3, PRKN, SLC30A1, SLC30A4, SLC30A5, SLC30A8, SLC39A13, SLC39A14, SLC39A4, SLC39A6, TMC8
